Disease: linear nevus sebaceous syndrome
Species: Homo sapiens
Database: GenCC gene-disease validity submissions
Identifier: MONDO:0008097

Genes (1):
- KRAS (KRas proto-oncogene, GTPase): strong (autosomal dominant, Labcorp Genetics (formerly Invitae)) PMID:25808193 PMID:30891959
